Organism: Homo sapiens
Source: Probes & Drugs

Targets (25):
- ALDH1A1 (aldehyde dehydrogenase 1 family member A1): biochemical pActivity 4.93
- AMPC: biochemical pActivity 4.35
- CASP1 (caspase 1): biochemical pActivity 4.7
- CASP7 (caspase 7): biochemical pActivity 4.8
- CTDSP1 (CTD small phosphatase 1): biochemical pActivity 5.6
- CYP3A4 (cytochrome P450 family 3 subfamily A member 4): biochemical pActivity 4.6
- DNMT1 (DNA methyltransferase 1): biochemical pActivity 5.24
- FFP: biochemical pActivity 4.7
- GAA (alpha glucosidase): biochemical pActivity 4.5
- HPGD (15-hydroxyprostaglandin dehydrogenase): biochemical pActivity 4.68
- HSD17B10 (hydroxysteroid 17-beta dehydrogenase 10): biochemical pActivity 5.4
- KDM4E (lysine demethylase 4E): biochemical pActivity 4.7
- KMT2A (lysine methyltransferase 2A): biochemical pActivity 4.82
- L3MBTL1 (L3MBTL histone methyl-lysine binding protein 1): biochemical pActivity 4.6
- MAPK1 (mitogen-activated protein kinase 1): biochemical pActivity 5.0
- MAPT (microtubule associated protein tau): biochemical pActivity 4.85
- MCL1 (MCL1 apoptosis regulator, BCL2 family member): biochemical pActivity 5.53
- MEN1 (menin 1): biochemical pActivity 4.82
- POLB (DNA polymerase beta): biochemical pActivity 4.8
- PTPN11 (protein tyrosine phosphatase non-receptor type 11): biochemical pActivity 4.65
- RECQL (RecQ like helicase): biochemical pActivity 4.62
- RORC (RAR related orphan receptor C): biochemical pActivity 4.85
- TDP1 (tyrosyl-DNA phosphodiesterase 1): biochemical pActivity 4.35
- TGR: biochemical pActivity 5.05
- TP53 (tumor protein p53): biochemical pActivity 5.8

Compound: PD243772
